Organism: Caenorhabditis elegans
Source: WormEnrichr library Gene Interaction Hubs BioGRID 2018
Set type: interaction partners of the named gene

Genes (79):
aph-1 aph-2 atp-3 B0252.1 bar-1 bli-2 bra-1 cdc-25.1 cgh-1 chk-1 cox-5B daf-11 daf-4 daf-9 did-2 dpy-2 dsh-2 efn-3 egl-27 ego-1 emb-30 emb-5 eor-2 epi-1 ets-6
F54D5.5 gfl-1 gld-1 gsk-3 gskl-2 hda-1 hmg-1.2 hmp-2 hsp-16.11 ikb-1 itr-1 kin-15 kin-19 lag-1 lag-2 lin-29 lin-3 lin-40 lin-44 lin-7 magu-2 mdf-1 mei-2 mel-11 mes-1
mex-6 mom-2 mpk-1 mup-4 oma-2 pal-1 par-3 par-6 pdi-1 pha-4 pie-1 pop-1 pos-1 prx-5 rbr-2 rme-2 rop-1 sel-12 sel-9 sup-17 sur-6 ten-1 ttx-3 vps-22 vps-24
vps-28 vps-32.1 zfp-1 zyg-9

Set: glp-1
